Life stage: Brugia larval stage
Species: Brugia malayi
Database: WormBase development annotations
Description: From the time after hatch till becomes adult.
Identifier: WBls:0000097
Synonyms: larva Bma
Parent terms: is a occurrent; is a nematode larval stage; part of Brugia postembryonic stage
Child terms with annotated genes: Brugia L1 (1); Brugia L3 (2); Brugia L4 (1); Brugia microfilaria (1)

Genes expressed at this stage (1):
- Bma-dpy-18.2 (Uncharacterized protein): WBPaper00005678

Further genes annotated to more specific terms (1):
- Bma-dpy-18.1 (Uncharacterized protein)
